GO term: negative regulation of memory T cell differentiation
Species: Macaca mulatta
Database: Gene Ontology annotations
Description: Any process that stops, prevents, or reduces the rate of memory T cell differentiation.
Identifier: GO:0043381
Synonyms: down regulation of memory T cell differentiation; down-regulation of memory T cell differentiation; downregulation of memory T cell differentiation; negative regulation of memory T lymphocyte differentiation; negative regulation of memory T-cell differentiation; negative regulation of memory T-lymphocyte differentiation
Parent terms: is a negative regulation of immune effector process; is a regulation of memory T cell differentiation; is a negative regulation of T cell differentiation; is a negative regulation of immune response
Regulates: negatively regulates memory T cell differentiation
Aspect: biological process
Evidence codes: IEA electronic annotation

Genes annotated directly (1):
- IFNL1 (interferon lambda 1): involved in, IEA
